Compound: AMLODIPINE MALEATE
Species: Homo sapiens
Database: DGIdb

Targets (4):
- CACNA1C (calcium voltage-gated channel subunit alpha1 C): blocker; ChEMBL
- CACNA1D (calcium voltage-gated channel subunit alpha1 D): blocker; ChEMBL
- CACNA1F (calcium voltage-gated channel subunit alpha1 F): blocker; ChEMBL
- CACNA1S (calcium voltage-gated channel subunit alpha1 S): blocker; ChEMBL
